microRNA set: ADK
Species: Homo sapiens
Database: miEAA, NPInter mature

microRNAs (8):
hsa-miR-139-3p, hsa-miR-143-3p, hsa-miR-16-1-3p, hsa-miR-3167, hsa-miR-4770, hsa-miR-506-3p, hsa-miR-6088, hsa-miR-876-5p
